Disease: non-syndromic X-linked intellectual disability 107
Species: Xenopus laevis
Database: Alliance of Genome Resources disease annotations
Description: A non-syndromic X-linked intellectual disability characterized by mild to moderate intellectual disability that has material basis in heterozygous or hemizygous mutation in CXorf56 on chromosome Xq24.
Identifier: DOID:0112054
Synonyms: INTELLECTUAL DISABILITY, X-LINKED 107; MRX107; XLID107; X-linked intellectual developmental disorder 107; X-linked mental retardation 107
Parent terms: is a non-syndromic X-linked intellectual disability; is a X-linked dominant disease
Evidence codes: IEA electronic annotation

Associated genes (1):
- steep1.L (STING1 ER exit protein 1 L homeolog): implicated via orthology, IEA based on STEEP1 (Hsa)
